Relations of Homo sapiens RWDD1 in MSigDB transcription factor motif sets, through Pathway Commons

RWDD1 has its expression controlled by AR; HAND1; NR3C1; NRF1; PGR.